Cell type: Cancer stem cell, Pancreatic duct, Pancreatic Cancer
Species: Mus musculus
Database: CellMarker 2.0
Papers: RNA Polymerase II-Associated Factor 1 Regulates Stem Cell Features of Pancreatic Cancer Cells, Independently of the PAF1 Complex, via Interactions With PHF5A and DDX3. Gastroenterology 2020 (PMID 32781084)
Tissue: Pancreatic duct
Condition: Pancreatic Cancer

Marker genes (2):
- Aldh1a1 (aldehyde dehydrogenase family 1, subfamily A1): experiment (PMID 32781084)
- CD44v6: experiment (PMID 32781084)
